# ZNF440

Organism: Homo sapiens
Source: miEAA, miRTarBase mature

microRNAs (66):
- hsa-miR-3198
- hsa-miR-6514-5p
- hsa-miR-873-3p
- hsa-miR-924
- hsa-miR-199a-5p
- hsa-miR-219a-2-3p
- hsa-miR-510-5p
- hsa-miR-4294
- hsa-miR-6088
- hsa-miR-6855-3p
- hsa-miR-8055
- hsa-miR-302f
- hsa-miR-3118
- hsa-miR-3691-3p
- hsa-miR-376a-3p
- hsa-miR-181d-5p
- hsa-miR-629-3p
- hsa-miR-4480
- hsa-miR-3925-3p
- hsa-miR-6853-3p
- hsa-miR-1825
- hsa-miR-8082
- hsa-miR-5691
- hsa-miR-4499
- hsa-miR-1264
- hsa-miR-296-3p
- hsa-miR-129-5p
- hsa-miR-3136-5p
- hsa-miR-4753-5p
- hsa-miR-4534
- hsa-miR-515-5p
- hsa-miR-181a-5p
- hsa-miR-5690
- hsa-miR-4439
- hsa-miR-4708-5p
- hsa-miR-431-5p
- hsa-miR-4309
- hsa-miR-4768-3p
- hsa-miR-766-3p
- hsa-miR-1827
- hsa-miR-4649-3p
- hsa-miR-6893-5p
- hsa-miR-3664-3p
- hsa-miR-4770
- hsa-miR-6808-5p
- hsa-miR-3194-3p
- hsa-miR-1301-5p
- hsa-miR-181c-5p
- hsa-miR-512-5p
- hsa-miR-1289
- hsa-miR-519e-5p
- hsa-miR-219b-3p
- hsa-miR-4722-5p
- hsa-miR-4262
- hsa-miR-6502-5p
- hsa-miR-4680-3p
- hsa-miR-181b-5p
- hsa-miR-124-3p
- hsa-miR-6805-3p
- hsa-miR-940
- hsa-miR-376b-3p
- hsa-miR-134-5p
- hsa-miR-199b-5p
- hsa-miR-6857-3p
- hsa-miR-143-3p
- hsa-miR-4513
